# absent hyoid bone lesser horns

Organism: Mus musculus
Source: Mouse Genome Informatics, Mammalian Phenotype annotations of single-gene genotypes

absence of shorter and more medial of the paired processes on either side of the hyoid bone

Genes whose perturbation gives this phenotype (2):
- Hoxa3 (homeobox A3): Hoxa3<tm1Mrc>/Hoxa3<tm1Mrc> PMID:1673020
- Hoxa2 (homeobox A2): Hoxa2<tm1Ipc>/Hoxa2<tm1Ipc> PMID:16221728

Identifier: MP:0009915
Synonyms: absent hyoid bone lesser cornu; absent hyoid bone lower horns
Parent terms: is a abnormal hyoid bone lesser horn morphology
